Gene set: Fat-neutrophil
Species: Homo sapiens
Database: Enrichr library Tabula Sapiens
Set type: marker genes of a cell type
Resource: https://tabula-sapiens-portal.ds.czbiohub.org/

Genes (100):
ABHD5 ACSL1 ALOX5AP AQP9 ASAH1 ATP5F1E B2M BASP1 BCL2A1 BTG1 BTG2 C5AR1 CD55 CEBPB CEBPD CFLAR CSF3R CST7 CXCL8 CXCR2 EIF1 EVI2B FCER1G FCGR2A FOS
FPR1 FTH1 FTL FYB1 G0S2 GCA H3-3A H3-3B HLA-A HLA-B HLA-C HLA-E IER2 IFITM2 IL1R2 IQGAP1 IRAK3 IRS2 ITM2B IVNS1ABP KLF6 LITAF MCL1 MNDA MT-ATP6
MT-CO1 MT-CO2 MT-CO3 MT-CYB MT-ND1 MT-ND2 MT-ND3 MT-ND4 MXD1 MYL6 NABP1 NAMPT NFKBIA NFKBIZ NIBAN1 OAZ1 PLAUR PLEK PNRC1 PTGS2 PTPRC PTPRE RESF1 RGS2 RIPOR2
RNF149 S100A11 S100A12 S100A4 S100A6 S100A8 S100A9 S100P SAMSN1 SDCBP SERPINA1 SLC11A1 SLC25A37 SLC2A3 SMCHD1 SOD2 SORL1 SRGN TMSB4X TNFAIP3 TPT1 TSPO TXNIP TYROBP VNN2
